# invasive growth: increased (part 3 of 4)

Organism: Saccharomyces cerevisiae S288C
Source: Saccharomyces Genome Database phenotype annotations

Penetration of cells into a solid substrate during filamentous growth.

Genes whose perturbation gives this phenotype, continued:
- NUP170: overexpression, homozygous diploid, systematic mutation set, nitrogen-sufficient medium, agar invasion score: 0.94; enhanced pseudohyphal growth, based on elevated invasiveness PMID:23410832
- NUP42: overexpression, homozygous diploid, systematic mutation set, nitrogen-sufficient medium, agar invasion score: 0.99; enhanced pseudohyphal growth, based on elevated invasiveness PMID:23410832
- NUP53: overexpression, homozygous diploid, systematic mutation set, nitrogen-sufficient medium, agar invasion score: 0.97; enhanced pseudohyphal growth, based on elevated invasiveness PMID:23410832
- NUP57: overexpression, homozygous diploid, systematic mutation set, nitrogen-sufficient medium, agar invasion score: 0.96; enhanced pseudohyphal growth, based on elevated invasiveness PMID:23410832
- NUR1: overexpression, homozygous diploid, systematic mutation set, nitrogen-sufficient medium, agar invasion score: 0.97; enhanced pseudohyphal growth, based on elevated invasiveness PMID:23410832
- OLE1: overexpression, homozygous diploid, systematic mutation set, nitrogen-sufficient medium, agar invasion score: 0.96; enhanced pseudohyphal growth, based on elevated invasiveness PMID:23410832
- OM45: overexpression, homozygous diploid, systematic mutation set, nitrogen-sufficient medium, agar invasion score: 0.99; enhanced pseudohyphal growth, based on elevated invasiveness PMID:23410832
- OPI8: overexpression, homozygous diploid, systematic mutation set, nitrogen-sufficient medium, agar invasion score: 0.94; enhanced pseudohyphal growth, based on elevated invasiveness PMID:23410832
- ORC3: overexpression, homozygous diploid, systematic mutation set, nitrogen-sufficient medium, agar invasion score: 0.95; enhanced pseudohyphal growth, based on elevated invasiveness PMID:23410832
- ORC4: overexpression, homozygous diploid, systematic mutation set, nitrogen-sufficient medium, agar invasion score: 0.96; enhanced pseudohyphal growth, based on elevated invasiveness PMID:23410832
- OSI1: overexpression, homozygous diploid, systematic mutation set, nitrogen-sufficient medium, agar invasion score: 0.96; enhanced pseudohyphal growth, based on elevated invasiveness PMID:23410832
- PAB1: overexpression, homozygous diploid, systematic mutation set, nitrogen-sufficient medium, agar invasion score: 0.97; enhanced pseudohyphal growth, based on elevated invasiveness PMID:23410832
- PAL1: overexpression, homozygous diploid, systematic mutation set, nitrogen-sufficient medium, agar invasion score: 0.94; enhanced pseudohyphal growth, based on elevated invasiveness PMID:23410832
- PAM18 (Pam18p): overexpression, homozygous diploid, systematic mutation set, nitrogen-sufficient medium, agar invasion score: 0.97; enhanced pseudohyphal growth, based on elevated invasiveness PMID:23410832
- PAP1: overexpression, homozygous diploid, systematic mutation set, nitrogen-sufficient medium, agar invasion score: 0.99; enhanced pseudohyphal growth, based on elevated invasiveness PMID:23410832
- PBS2 (mitogen-activated protein kinase kinase PBS2): null, classical genetics PMID:19439450
- PCF11: overexpression, homozygous diploid, systematic mutation set, nitrogen-sufficient medium, agar invasion score: 0.99; enhanced pseudohyphal growth, based on elevated invasiveness PMID:23410832
- PCK1: overexpression, homozygous diploid, systematic mutation set, nitrogen-sufficient medium, agar invasion score: 0.96; enhanced pseudohyphal growth, based on elevated invasiveness PMID:23410832
- PDE2: overexpression, homozygous diploid, systematic mutation set, nitrogen-sufficient medium, agar invasion score: 0.99; enhanced pseudohyphal growth, based on elevated invasiveness PMID:23410832
- PDS1: overexpression, homozygous diploid, systematic mutation set, nitrogen-sufficient medium, agar invasion score: 0.99; enhanced pseudohyphal growth, based on elevated invasiveness PMID:23410832
- PER33 (Per33p): overexpression, homozygous diploid, systematic mutation set, nitrogen-sufficient medium, agar invasion score: 0.98; enhanced pseudohyphal growth, based on elevated invasiveness PMID:23410832
- PES4: overexpression, homozygous diploid, systematic mutation set, nitrogen-sufficient medium, agar invasion score: 0.99; enhanced pseudohyphal growth, based on elevated invasiveness PMID:23410832
- PEX7: overexpression, homozygous diploid, systematic mutation set, nitrogen-sufficient medium, agar invasion score: 0.98; enhanced pseudohyphal growth, based on elevated invasiveness PMID:23410832
- PFK1: overexpression, homozygous diploid, systematic mutation set, nitrogen-sufficient medium, agar invasion score: 0.94; enhanced pseudohyphal growth, based on elevated invasiveness PMID:23410832
- PFK2: overexpression, homozygous diploid, systematic mutation set, nitrogen-sufficient medium, agar invasion score: 0.95; enhanced pseudohyphal growth, based on elevated invasiveness PMID:23410832
- PGA2: overexpression, homozygous diploid, systematic mutation set, nitrogen-sufficient medium, agar invasion score: 0.94; enhanced pseudohyphal growth, based on elevated invasiveness PMID:23410832
- PHD1: overexpression, classical genetics PMID:23223039
- PHM8: overexpression, homozygous diploid, systematic mutation set, nitrogen-sufficient medium, agar invasion score: 0.98; enhanced pseudohyphal growth, based on elevated invasiveness PMID:23410832
- PHO23: overexpression, homozygous diploid, systematic mutation set, nitrogen-sufficient medium, agar invasion score: 0.98; enhanced pseudohyphal growth, based on elevated invasiveness PMID:23410832
- PHO3: overexpression, homozygous diploid, systematic mutation set, nitrogen-sufficient medium, agar invasion score: 0.99; enhanced pseudohyphal growth, based on elevated invasiveness PMID:23410832
- PIB2: overexpression, homozygous diploid, systematic mutation set, nitrogen-sufficient medium, agar invasion score: 0.99; enhanced pseudohyphal growth, based on elevated invasiveness PMID:23410832
- PIF1 (DNA helicase PIF1): overexpression, homozygous diploid, systematic mutation set, nitrogen-sufficient medium, agar invasion score: 0.99; enhanced pseudohyphal growth, based on elevated invasiveness PMID:23410832
- PIG1: overexpression, homozygous diploid, systematic mutation set, nitrogen-sufficient medium, agar invasion score: 0.99; enhanced pseudohyphal growth, based on elevated invasiveness PMID:23410832
- PIG2: overexpression, homozygous diploid, systematic mutation set, nitrogen-sufficient medium, agar invasion score: 0.99; enhanced pseudohyphal growth, based on elevated invasiveness PMID:23410832
- PIS1: overexpression, homozygous diploid, systematic mutation set, nitrogen-sufficient medium, agar invasion score: 0.95; enhanced pseudohyphal growth, based on elevated invasiveness PMID:23410832
- PKH2: overexpression, homozygous diploid, systematic mutation set, nitrogen-sufficient medium, agar invasion score: 0.97; enhanced pseudohyphal growth, based on elevated invasiveness PMID:23410832
- PLB2: overexpression, homozygous diploid, systematic mutation set, nitrogen-sufficient medium, agar invasion score: 0.97; enhanced pseudohyphal growth, based on elevated invasiveness PMID:23410832
- PMC1: overexpression, homozygous diploid, systematic mutation set, nitrogen-sufficient medium, agar invasion score: 0.94; enhanced pseudohyphal growth, based on elevated invasiveness PMID:23410832
- PMI40 (mannose-6-phosphate isomerase PMI40): unspecified, classical genetics, increased invasive growth relative to wt in this fMAPK hyperactive mutant PMID:38560781
- PMR1 (Ca(2+)/Mn(2+)-transporting P-type ATPase PMR1): overexpression, homozygous diploid, systematic mutation set, nitrogen-sufficient medium, agar invasion score: 0.95; enhanced pseudohyphal growth, based on elevated invasiveness PMID:23410832
- PNO1: overexpression, homozygous diploid, systematic mutation set, nitrogen-sufficient medium, agar invasion score: 0.94; enhanced pseudohyphal growth, based on elevated invasiveness PMID:23410832
- POL12: overexpression, homozygous diploid, systematic mutation set, nitrogen-sufficient medium, agar invasion score: 0.99; enhanced pseudohyphal growth, based on elevated invasiveness PMID:23410832
- POM33: overexpression, homozygous diploid, systematic mutation set, nitrogen-sufficient medium, agar invasion score: 0.97; enhanced pseudohyphal growth, based on elevated invasiveness PMID:23410832
- POP2: overexpression, homozygous diploid, systematic mutation set, nitrogen-sufficient medium, agar invasion score: 0.96; enhanced pseudohyphal growth, based on elevated invasiveness PMID:23410832
- POR1: overexpression, homozygous diploid, systematic mutation set, nitrogen-sufficient medium, agar invasion score: 0.95; enhanced pseudohyphal growth, based on elevated invasiveness PMID:23410832
- PPE1: overexpression, homozygous diploid, systematic mutation set, nitrogen-sufficient medium, agar invasion score: 0.98; enhanced pseudohyphal growth, based on elevated invasiveness PMID:23410832
- PPG1: overexpression, homozygous diploid, systematic mutation set, nitrogen-sufficient medium, agar invasion score: 0.94; enhanced pseudohyphal growth, based on elevated invasiveness PMID:23410832
- PPS1: overexpression, homozygous diploid, systematic mutation set, nitrogen-sufficient medium, agar invasion score: 0.94; enhanced pseudohyphal growth, based on elevated invasiveness PMID:23410832
- PPT1: overexpression, homozygous diploid, systematic mutation set, nitrogen-sufficient medium, agar invasion score: 0.99; enhanced pseudohyphal growth, based on elevated invasiveness PMID:23410832
- PRB1: overexpression, homozygous diploid, systematic mutation set, nitrogen-sufficient medium, agar invasion score: 0.98; enhanced pseudohyphal growth, based on elevated invasiveness PMID:23410832
- PRE4: overexpression, homozygous diploid, systematic mutation set, nitrogen-sufficient medium, agar invasion score: 0.97; enhanced pseudohyphal growth, based on elevated invasiveness PMID:23410832
- PRM9 (pheromone-regulated DUP240 family protein PRM9): overexpression, homozygous diploid, systematic mutation set, nitrogen-sufficient medium, agar invasion score: 0.95; enhanced pseudohyphal growth, based on elevated invasiveness PMID:23410832
- PRR2: overexpression, classical genetics PMID:26448198
- PRS5 (ribose phosphate diphosphokinase subunit PRS5): overexpression, homozygous diploid, systematic mutation set, nitrogen-sufficient medium, agar invasion score: 0.98; enhanced pseudohyphal growth, based on elevated invasiveness PMID:23410832
- PSD1: overexpression, homozygous diploid, systematic mutation set, nitrogen-sufficient medium, agar invasion score: 0.98; enhanced pseudohyphal growth, based on elevated invasiveness PMID:23410832
- PSH1: overexpression, homozygous diploid, systematic mutation set, nitrogen-sufficient medium, agar invasion score: 0.97; enhanced pseudohyphal growth, based on elevated invasiveness PMID:23410832
- PTC5: overexpression, homozygous diploid, systematic mutation set, nitrogen-sufficient medium, agar invasion score: 0.97; enhanced pseudohyphal growth, based on elevated invasiveness PMID:23410832
- PTP2: overexpression, homozygous diploid, systematic mutation set, nitrogen-sufficient medium, agar invasion score: 0.94; enhanced pseudohyphal growth, based on elevated invasiveness PMID:23410832
- PUF4: overexpression, homozygous diploid, systematic mutation set, nitrogen-sufficient medium, agar invasion score: 0.98; enhanced pseudohyphal growth, based on elevated invasiveness PMID:23410832
- PUP3: overexpression, homozygous diploid, systematic mutation set, nitrogen-sufficient medium, agar invasion score: 0.99; enhanced pseudohyphal growth, based on elevated invasiveness PMID:23410832
- RAD1: overexpression, homozygous diploid, systematic mutation set, nitrogen-sufficient medium, agar invasion score: 0.95; enhanced pseudohyphal growth, based on elevated invasiveness PMID:23410832
- RAM1: overexpression, homozygous diploid, systematic mutation set, nitrogen-sufficient medium, agar invasion score: 0.96; enhanced pseudohyphal growth, based on elevated invasiveness PMID:23410832
- RAS1: overexpression, homozygous diploid, systematic mutation set, nitrogen-sufficient medium, agar invasion score: 0.99; enhanced pseudohyphal growth, based on elevated invasiveness PMID:23410832
- RAT1: overexpression, homozygous diploid, systematic mutation set, nitrogen-sufficient medium, agar invasion score: 0.96; enhanced pseudohyphal growth, based on elevated invasiveness PMID:23410832
- RAX2: overexpression, homozygous diploid, systematic mutation set, nitrogen-sufficient medium, agar invasion score: 0.96; enhanced pseudohyphal growth, based on elevated invasiveness PMID:23410832
- RBD2: overexpression, homozygous diploid, systematic mutation set, nitrogen-sufficient medium, agar invasion score: 0.98; enhanced pseudohyphal growth, based on elevated invasiveness PMID:23410832
- RBH2: overexpression, homozygous diploid, systematic mutation set, nitrogen-sufficient medium, agar invasion score: 0.99; enhanced pseudohyphal growth, based on elevated invasiveness PMID:23410832
- RCI37: overexpression, homozygous diploid, systematic mutation set, nitrogen-sufficient medium, agar invasion score: 0.99; enhanced pseudohyphal growth, based on elevated invasiveness PMID:23410832
- RCM1: overexpression, homozygous diploid, systematic mutation set, nitrogen-sufficient medium, agar invasion score: 0.98; enhanced pseudohyphal growth, based on elevated invasiveness PMID:23410832
- RCY1: overexpression, homozygous diploid, systematic mutation set, nitrogen-sufficient medium, agar invasion score: 0.99; enhanced pseudohyphal growth, based on elevated invasiveness PMID:23410832
- RDI1: overexpression, homozygous diploid, systematic mutation set, nitrogen-sufficient medium, agar invasion score: 0.98; enhanced pseudohyphal growth, based on elevated invasiveness PMID:23410832
- REG1 (protein phosphatase regulator REG1): null, classical genetics PMID:12556493
- RFA1: overexpression, homozygous diploid, systematic mutation set, nitrogen-sufficient medium, agar invasion score: 0.97; enhanced pseudohyphal growth, based on elevated invasiveness PMID:23410832
- RGA1: null, classical genetics, displays hyperinvasive growth; increased budding at the distal pole in single-cell assays (17% vs 1% PMID:12455995; null, classical genetics, increased invasive growth relative to wt in this fMAPK hyperactive mutant PMID:38560781
- RGD1: overexpression, homozygous diploid, systematic mutation set, nitrogen-sufficient medium, agar invasion score: 0.97; enhanced pseudohyphal growth, based on elevated invasiveness PMID:23410832
- RGD2: null, classical genetics, YPD (10% glucose), 1.6-fold increase in invasive growth on YPD containing 10% glucose but not on YPD containing 2% gluc PMID:32665277
- RGM1: overexpression, homozygous diploid, systematic mutation set, nitrogen-sufficient medium, agar invasion score: 0.99; enhanced pseudohyphal growth, based on elevated invasiveness PMID:23410832
- RGT1: overexpression, homozygous diploid, systematic mutation set, nitrogen-sufficient medium, agar invasion score: 0.99; enhanced pseudohyphal growth, based on elevated invasiveness PMID:23410832
- RIM11 (serine/threonine protein kinase RIM11): overexpression, homozygous diploid, systematic mutation set, nitrogen-sufficient medium, agar invasion score: 0.98; enhanced pseudohyphal growth, based on elevated invasiveness PMID:23410832
- RIM4: overexpression, homozygous diploid, systematic mutation set, nitrogen-sufficient medium, agar invasion score: 0.99; enhanced pseudohyphal growth, based on elevated invasiveness PMID:23410832
- RIM9: overexpression, homozygous diploid, systematic mutation set, nitrogen-sufficient medium, agar invasion score: 0.97; enhanced pseudohyphal growth, based on elevated invasiveness PMID:23410832
- RIT1: overexpression, homozygous diploid, systematic mutation set, nitrogen-sufficient medium, agar invasion score: 0.96; enhanced pseudohyphal growth, based on elevated invasiveness PMID:23410832
- RLP24: overexpression, homozygous diploid, systematic mutation set, nitrogen-sufficient medium, agar invasion score: 0.98; enhanced pseudohyphal growth, based on elevated invasiveness PMID:23410832
- RMA1: overexpression, homozygous diploid, systematic mutation set, nitrogen-sufficient medium, agar invasion score: 0.98; enhanced pseudohyphal growth, based on elevated invasiveness PMID:23410832
- RME1: overexpression, classical genetics, SCD media containing 2% glucose PMID:14668363; overexpression, homozygous diploid, systematic mutation set, nitrogen-sufficient medium, agar invasion score: 0.99; enhanced pseudohyphal growth, based on elevated invasiveness PMID:23410832
- RNA1: overexpression, homozygous diploid, systematic mutation set, nitrogen-sufficient medium, agar invasion score: 0.96; enhanced pseudohyphal growth, based on elevated invasiveness PMID:23410832
- ROF1 (Rof1p): overexpression, homozygous diploid, systematic mutation set, nitrogen-sufficient medium, agar invasion score: 0.99; enhanced pseudohyphal growth, based on elevated invasiveness PMID:23410832
- RPC25: overexpression, homozygous diploid, systematic mutation set, nitrogen-sufficient medium, agar invasion score: 0.96; enhanced pseudohyphal growth, based on elevated invasiveness PMID:23410832
- RPI1: null, classical genetics, YPD (10% glucose), 1.7-fold increase in invasive growth on YPD containing 10% glucose but not on YPD containing 2% gluc PMID:32665277
- RPO21: overexpression, homozygous diploid, systematic mutation set, nitrogen-sufficient medium, agar invasion score: 0.98; enhanced pseudohyphal growth, based on elevated invasiveness PMID:23410832
- RPS14A: overexpression, homozygous diploid, systematic mutation set, nitrogen-sufficient medium, agar invasion score: 0.99; enhanced pseudohyphal growth, based on elevated invasiveness PMID:23410832
- RPS14B: overexpression, homozygous diploid, systematic mutation set, nitrogen-sufficient medium, agar invasion score: 0.99; enhanced pseudohyphal growth, based on elevated invasiveness PMID:23410832
- RPS2: overexpression, homozygous diploid, systematic mutation set, nitrogen-sufficient medium, agar invasion score: 0.94; enhanced pseudohyphal growth, based on elevated invasiveness PMID:23410832
- RQC1: overexpression, homozygous diploid, systematic mutation set, nitrogen-sufficient medium, agar invasion score: 0.97; enhanced pseudohyphal growth, based on elevated invasiveness PMID:23410832
- RRD1: overexpression, homozygous diploid, systematic mutation set, nitrogen-sufficient medium, agar invasion score: 0.95; enhanced pseudohyphal growth, based on elevated invasiveness PMID:23410832
- RSB1: overexpression, homozygous diploid, systematic mutation set, nitrogen-sufficient medium, agar invasion score: 0.94; enhanced pseudohyphal growth, based on elevated invasiveness PMID:23410832
- RSC2: overexpression, homozygous diploid, systematic mutation set, nitrogen-sufficient medium, agar invasion score: 0.99; enhanced pseudohyphal growth, based on elevated invasiveness PMID:23410832
- RTC5: overexpression, homozygous diploid, systematic mutation set, nitrogen-sufficient medium, agar invasion score: 0.99; enhanced pseudohyphal growth, based on elevated invasiveness PMID:23410832
- RTG3 (Rtg3p): overexpression, homozygous diploid, systematic mutation set, nitrogen-sufficient medium, agar invasion score: 0.98; enhanced pseudohyphal growth, based on elevated invasiveness PMID:23410832
- RTT101: overexpression, homozygous diploid, systematic mutation set, nitrogen-sufficient medium, agar invasion score: 0.99; enhanced pseudohyphal growth, based on elevated invasiveness PMID:23410832
- RTT103: overexpression, homozygous diploid, systematic mutation set, nitrogen-sufficient medium, agar invasion score: 0.94; enhanced pseudohyphal growth, based on elevated invasiveness PMID:23410832
- RUP1: overexpression, homozygous diploid, systematic mutation set, nitrogen-sufficient medium, agar invasion score: 0.99; enhanced pseudohyphal growth, based on elevated invasiveness PMID:23410832
- RVB2: overexpression, homozygous diploid, systematic mutation set, nitrogen-sufficient medium, agar invasion score: 0.95; enhanced pseudohyphal growth, based on elevated invasiveness PMID:23410832
- SAW1: overexpression, homozygous diploid, systematic mutation set, nitrogen-sufficient medium, agar invasion score: 0.94; enhanced pseudohyphal growth, based on elevated invasiveness PMID:23410832
- SBE2: overexpression, homozygous diploid, systematic mutation set, nitrogen-sufficient medium, agar invasion score: 0.98; enhanced pseudohyphal growth, based on elevated invasiveness PMID:23410832
- SCO2: overexpression, homozygous diploid, systematic mutation set, nitrogen-sufficient medium, agar invasion score: 0.97; enhanced pseudohyphal growth, based on elevated invasiveness PMID:23410832
- SCS22: overexpression, homozygous diploid, systematic mutation set, nitrogen-sufficient medium, agar invasion score: 0.95; enhanced pseudohyphal growth, based on elevated invasiveness PMID:23410832
- SCW11: null, classical genetics, YPD (10% glucose), 3.3-fold increase in invasive growth on YPD with 10% glucose PMID:32665277
- SDD4: overexpression, homozygous diploid, systematic mutation set, nitrogen-sufficient medium, agar invasion score: 0.97; enhanced pseudohyphal growth, based on elevated invasiveness PMID:23410832
- SEC17: overexpression, homozygous diploid, systematic mutation set, nitrogen-sufficient medium, agar invasion score: 0.99; enhanced pseudohyphal growth, based on elevated invasiveness PMID:23410832
- SEC31: overexpression, homozygous diploid, systematic mutation set, nitrogen-sufficient medium, agar invasion score: 0.99; enhanced pseudohyphal growth, based on elevated invasiveness PMID:23410832
- SEC7: overexpression, homozygous diploid, systematic mutation set, nitrogen-sufficient medium, agar invasion score: 0.95; enhanced pseudohyphal growth, based on elevated invasiveness PMID:23410832
- SET3: overexpression, homozygous diploid, systematic mutation set, nitrogen-sufficient medium, agar invasion score: 0.99; enhanced pseudohyphal growth, based on elevated invasiveness PMID:23410832
- SET4 (Set4p): overexpression, homozygous diploid, systematic mutation set, nitrogen-sufficient medium, agar invasion score: 0.99; enhanced pseudohyphal growth, based on elevated invasiveness PMID:23410832
- SFB3 (Sfb3p): overexpression, homozygous diploid, systematic mutation set, nitrogen-sufficient medium, agar invasion score: 0.98; enhanced pseudohyphal growth, based on elevated invasiveness PMID:23410832
- SFC1: overexpression, homozygous diploid, systematic mutation set, nitrogen-sufficient medium, agar invasion score: 0.97; enhanced pseudohyphal growth, based on elevated invasiveness PMID:23410832
- SFI1: overexpression, homozygous diploid, systematic mutation set, nitrogen-sufficient medium, agar invasion score: 0.99; enhanced pseudohyphal growth, based on elevated invasiveness PMID:23410832
- SFK1 (Sfk1p): overexpression, homozygous diploid, systematic mutation set, nitrogen-sufficient medium, agar invasion score: 0.95; enhanced pseudohyphal growth, based on elevated invasiveness PMID:23410832
- SFL1: null, classical genetics, rich medium PMID:9811878
- SFP1 (zinc-coordinating transcription factor SFP1): overexpression, homozygous diploid, systematic mutation set, nitrogen-sufficient medium, agar invasion score: 0.99; enhanced pseudohyphal growth, based on elevated invasiveness PMID:23410832
- SGF73: overexpression, homozygous diploid, systematic mutation set, nitrogen-sufficient medium, agar invasion score: 0.99; enhanced pseudohyphal growth, based on elevated invasiveness PMID:23410832
- SGN1: overexpression, homozygous diploid, systematic mutation set, nitrogen-sufficient medium, agar invasion score: 0.97; enhanced pseudohyphal growth, based on elevated invasiveness PMID:23410832
- SHE1: overexpression, homozygous diploid, systematic mutation set, nitrogen-sufficient medium, agar invasion score: 0.98; enhanced pseudohyphal growth, based on elevated invasiveness PMID:23410832
- SHE10: overexpression, homozygous diploid, systematic mutation set, nitrogen-sufficient medium, agar invasion score: 0.98; enhanced pseudohyphal growth, based on elevated invasiveness PMID:23410832
- SHO1: overexpression, homozygous diploid, systematic mutation set, nitrogen-sufficient medium, agar invasion score: 0.98; enhanced pseudohyphal growth, based on elevated invasiveness PMID:23410832
- SHQ1: overexpression, homozygous diploid, systematic mutation set, nitrogen-sufficient medium, agar invasion score: 0.95; enhanced pseudohyphal growth, based on elevated invasiveness PMID:23410832
- SHY1: overexpression, homozygous diploid, systematic mutation set, nitrogen-sufficient medium, agar invasion score: 0.95; enhanced pseudohyphal growth, based on elevated invasiveness PMID:23410832
- SIC1: overexpression, homozygous diploid, systematic mutation set, nitrogen-sufficient medium, agar invasion score: 0.95; enhanced pseudohyphal growth, based on elevated invasiveness PMID:23410832
- SIN4: overexpression, homozygous diploid, systematic mutation set, nitrogen-sufficient medium, agar invasion score: 0.99; enhanced pseudohyphal growth, based on elevated invasiveness PMID:23410832
- SIP5: overexpression, homozygous diploid, systematic mutation set, nitrogen-sufficient medium, agar invasion score: 0.98; enhanced pseudohyphal growth, based on elevated invasiveness PMID:23410832
- SKP2: overexpression, homozygous diploid, systematic mutation set, nitrogen-sufficient medium, agar invasion score: 0.94; enhanced pseudohyphal growth, based on elevated invasiveness PMID:23410832
- SLD7: overexpression, homozygous diploid, systematic mutation set, nitrogen-sufficient medium, agar invasion score: 0.97; enhanced pseudohyphal growth, based on elevated invasiveness PMID:23410832
- SLG1 (Slg1p): overexpression, homozygous diploid, systematic mutation set, nitrogen-sufficient medium, agar invasion score: 0.99; enhanced pseudohyphal growth, based on elevated invasiveness PMID:23410832
- SLI15: overexpression, homozygous diploid, systematic mutation set, nitrogen-sufficient medium, agar invasion score: 0.99; enhanced pseudohyphal growth, based on elevated invasiveness PMID:23410832
- SLK19: overexpression, homozygous diploid, systematic mutation set, nitrogen-sufficient medium, agar invasion score: 0.99; enhanced pseudohyphal growth, based on elevated invasiveness PMID:23410832
- SLY41: overexpression, homozygous diploid, systematic mutation set, nitrogen-sufficient medium, agar invasion score: 0.99; enhanced pseudohyphal growth, based on elevated invasiveness PMID:23410832
- SMI1: overexpression, homozygous diploid, systematic mutation set, nitrogen-sufficient medium, agar invasion score: 0.97; enhanced pseudohyphal growth, based on elevated invasiveness PMID:23410832
- SMK1: overexpression, homozygous diploid, systematic mutation set, nitrogen-sufficient medium, agar invasion score: 0.95; enhanced pseudohyphal growth, based on elevated invasiveness PMID:23410832
- SND1: overexpression, homozygous diploid, systematic mutation set, nitrogen-sufficient medium, agar invasion score: 0.94; enhanced pseudohyphal growth, based on elevated invasiveness PMID:23410832
- SNF1: overexpression, homozygous diploid, systematic mutation set, nitrogen-sufficient medium, agar invasion score: 0.96; enhanced pseudohyphal growth, based on elevated invasiveness PMID:23410832
- SOL1: overexpression, homozygous diploid, systematic mutation set, nitrogen-sufficient medium, agar invasion score: 0.99; enhanced pseudohyphal growth, based on elevated invasiveness PMID:23410832
- SOL4: overexpression, homozygous diploid, systematic mutation set, nitrogen-sufficient medium, agar invasion score: 0.97; enhanced pseudohyphal growth, based on elevated invasiveness PMID:23410832
- SOP4: overexpression, homozygous diploid, systematic mutation set, nitrogen-sufficient medium, agar invasion score: 0.95; enhanced pseudohyphal growth, based on elevated invasiveness PMID:23410832
- SPC29: overexpression, homozygous diploid, systematic mutation set, nitrogen-sufficient medium, agar invasion score: 0.94; enhanced pseudohyphal growth, based on elevated invasiveness PMID:23410832
- SPO13: overexpression, homozygous diploid, systematic mutation set, nitrogen-sufficient medium, agar invasion score: 0.99; enhanced pseudohyphal growth, based on elevated invasiveness PMID:23410832
- SPO23 (Spo23p): overexpression, homozygous diploid, systematic mutation set, nitrogen-sufficient medium, agar invasion score: 0.99; enhanced pseudohyphal growth, based on elevated invasiveness PMID:23410832
- SPP381: overexpression, homozygous diploid, systematic mutation set, nitrogen-sufficient medium, agar invasion score: 0.95; enhanced pseudohyphal growth, based on elevated invasiveness PMID:23410832
- SPP41: overexpression, homozygous diploid, systematic mutation set, nitrogen-sufficient medium, agar invasion score: 0.97; enhanced pseudohyphal growth, based on elevated invasiveness PMID:23410832
- SPS18: overexpression, homozygous diploid, systematic mutation set, nitrogen-sufficient medium, agar invasion score: 0.94; enhanced pseudohyphal growth, based on elevated invasiveness PMID:23410832
- SPT10: overexpression, homozygous diploid, systematic mutation set, nitrogen-sufficient medium, agar invasion score: 0.96; enhanced pseudohyphal growth, based on elevated invasiveness PMID:23410832
